Organism: Homo sapiens
Source: Enrichr library Rummagene transcription factors
Set type: gene sets mined from supplementary tables of open-access papers
Resource: https://rummagene.com/

Genes (350):
AAAS, SERPINA3, DNAJB12, GTPBP1, RARG, MAGIX, SERPINA1, CSRNP1, PHF11, SLCO1B1, NOXO1, SYNJ2, PDE6A, LPGAT1, CARHSP1, HDDC3, ZIC2, PLEC, EIF4A3, DCAF7, POGLUT1, TC2N, HSD17B14, TXNRD2, OSGIN2,
LCMT2, IMPDH1, TNIP1, SLC5A1, TADA2A, USP48, ID3, TMBIM6, TBC1D10B, SLC39A1, PNKP, ISCU, RNF13, NOTCH3, NPTN, ACSL1, NUP210, PHF13, SET, EPHA4, CREM, ZBTB7A, ARID5A, KLHL5, STX4,
HEXIM1, THRB, SLC47A1, CPEB2, INPP5F, PDHX, LSM5, TM9SF1, RASSF3, SLFN5, CAP2, PCBD1, TFEB, TOM1, BRD2, MRAS, KAT2B, CCDC57, RNF34, CDHR2, HOOK3, TATDN1, PPP1R9B, MLLT6, UNC50,
TRIM47, ICAM1, SEC23A, GFM2, PRXL2B, TWIST1, WHR1, TMPRSS2, SATB1, WWP1, ANP32CP, MARK1, LIMK2, SMAD7, TRAF4, DNAJB1, DENND4A, HNRNPAB, ARMC5, ENSA, RAB7A, FDFT1, MT1X, EGR3, SERPINB6,
ATP7B, RFX7, GLUD1, C1S, FHOD1, PDS5B, CIRBP, SIM2, RHBDF2, PRKDC, RNPEPL1, NNMT, CHD4, ZNF629, BLTP3B, H3C13, FASN, KEAP1, CCDC88C, PPM1B, CD44, CCP110, SIRAL2, RPL8, DRC8,
KLHDC2, PLEKHH3, SIX4, CDK12, BAZ2A, NAB1, TYW2, SETSIP, LRATD1, RILP, RASSF6, MDM2, FGFBP3, KLHL22, MBLAC1, LMCD1, FBXL14, WIPI1, RRBP1, LOXL3, MDK, MAML3, SMU1, MLLT3, MKNK2,
PRKCD, PHIP, SLC9A1, LAMB2, CBLN3, BCL9L, RUVBL2, RNF126, H1-2, NCBP1, HEBP2, SLCO1B7, RPL7L1, CDK2AP2, DGKA, FOXC1, HOXB2, PPM1M, MIB2, BTBD3, H3C15, TSPAN4, ETF1, VASP, ITPR3,
CALM1, FOSB, ORMDL2, MECOM, BHLHE40, POC1B, BTG2, KPNA4, ECI1, PPP1R35, PTK6, CHSY1, ZFYVE21, EIF5AL1, AGTRAP, HDAC7, OCEL1, ATP1B1, PDPK2P, SUPT3H, GSTA3, TP53I13, HEBP1, MFNG, RPL36,
ESRP2, EIF5A, PSME3, UVRAG, CDK16, GSTA5, RHOB, TYW5, CFAP92, RNF213, HNRNPF, ANP32A, ANXA7, SPDEF, H2BC5, PCYT2, SLC9A5, USP39, ZMYM2, SS18, USP13, C1QTNF6, WDR5, NR1D1, NKX3-1,
GK5, SLC2A10, APPL1, GPT, SOCS3, TACC2, PTBP1, TRIM8, GLRX2, EIF5, RNF44, DDHD1, CBX8, BCL3, HPS6, ARFGAP3, NR4A2, CAMK2D, CDK6, QKI, PPTC7, PIK3C2B, SLCO1B3, ALS2CL, TMEM141,
CRAT, SERF2, CD59, ZNF512B, AKT2, F2RL1, SLC19A1, TP53RK, GSTA2, NOTUM, PAIP2, TRDMT1, PITPNM1, BAIAP2, TMEM134, PPP1R15A, SP2, PLXND1, MPND, METTL23, GSTA1, GTPBP3, PTMA, ZNF48, RNF187,
HSPA4L, STIP1, RPS5, TASOR, NFIL3, MRPL36, PRDX6, SYNGR2, ZBTB38, HMGN1, TBX3, PDPK1, TLE2, BMPR1A, GLUD2, PRKD1, PRPF40A, DNAJB11, NADK, APAF1, KARS1, BFSP1, H3C14, AMACR, SLC12A9,
SLC47A2, TRIM28, MAFB, ANG, RIPK1, CTDSP2, RAI1, ATP6V0A1, TBK1, PIGL, ANKRD13A, FBXO31, RXRA, SHF, KAZALD1, MIP, PLXNB2, NFIA, CHKB, KCNN1, OGFOD2, PPP4R2, ZNF623, PSME1, COMTD1,
CHMP2A, TGOLN2, IGF2BP2, ZNF436, SLC26A3, TMEM205, CAV1, PNRC2, ZBTB7B, RNF169, HSPB1, MT2A, PPP1R18, ADSS2, TET2, ZC3H4, PPP1R1B, DECR2, ALDOA, UBA5, MGST1, TET3, CACFD1, ACSF2, RPN2

Gene set: PMC8253095-MOL2-15-1942-s005.xlsx-gene lists-Genes Associated With H3K27ac-positive Sample Selective AR Sites AR
Study: PMC8253095
